Organism: Homo sapiens
Source: Harmonizome dataset HMDB Metabolites of Enzymes
Set type: metabolite
Association: protein-metabolite associations by manual literature curation
Measurement: association by literature curation

Genes (77):
ATP8B4, PLA2G2D, LPCAT2, PLCD3, SGMS2, PLA2G3, CLC, ATP8A2, ATP11B, ATP8B3, SGMS1, LYPLA1, LRAT, ATP11C, PNPLA6, PLD4, ARFGAP1, PEBP1, ATP10A, PLSCR2, PLA2G4E, PLD2, PITPNB, BDH1, PCYT1B,
ATP10B, PLA2G15, LYPLA2, PLSCR3, ATP11A, PLA2G6, ABCB4, PLD6, PLA2G2E, PEBP4, LPCAT3, ATP8A1, PLB1, PLA2G2F, ATP8B2, MOGAT2, PITPNA, PLSCR4, PLA2G10, PCTP, PLSCR5, PLA2G2C, PTDSS1, PITPNM2, CEPT1,
PCYT1A, LPCAT1, ATP8B1, PLA2G4A, PLTP, PEMT, PLA2G4C, SCGB1A1, PLA2G12A, PLA2G4F, PLA2G1B, PLSCR1, ATP10D, APOA5, PLD1, PITPNM3, CHPT1, PLA2G4D, PLA2G5, LCAT, PLD3, PLA2G2A, CHKA, ATP9A, PLA2G4B,
PLA2G12B, PITPNM1

Gene set: PC(22:5(7Z,10Z,13Z,16Z,19Z)/22:5(7Z,10Z,13Z,16Z,19Z))
Link: http://www.hmdb.ca/metabolites/HMDB08714
